negative regulation of B cell activation
Canis lupus familiaris, Gene Ontology annotations

Any process that stops, prevents, or reduces the frequency, rate or extent of B cell activation.

Identifier: GO:0050869
Synonyms: down regulation of B cell activation; down-regulation of B cell activation; downregulation of B cell activation; negative regulation of B lymphocyte activation; negative regulation of B-cell activation; negative regulation of B-lymphocyte activation
Parent terms: is a regulation of B cell activation; is a negative regulation of lymphocyte activation
Regulates: negatively regulates B cell activation
Child terms with annotated genes: negative regulation of B cell proliferation (7); negative regulation of B cell differentiation (1); negative regulation of isotype switching (1)
Aspect: biological process
Evidence codes: IBA biological aspect of ancestor; IEA electronic annotation

Genes annotated directly (3):
- SAMSN1 (SAM domain, SH3 domain and nuclear localization signals 1): involved in, IBA; IEA
- FOXJ1 (forkhead box J1): involved in, IEA
- BANK1 (B cell scaffold protein with ankyrin repeats 1): involved in, IEA

Further genes annotated to more specific terms (9):
A0A8I3RXZ7, ATM, IL10, PARP3, RC3H1, SFRP1, TNFRSF13B, TNFRSF21, TYROBP
